Organism: Homo sapiens
Source: Rat Genome Database disease ontology annotations
Evidence codes: IAGP association of genotype and phenotype

Genes annotated directly (1):
- RPL13 (ribosomal protein L13): IAGP from ClinVar PMID:23956136

Disease: Coxa Magna
Deformity of the hip characterized by enlargement and deformation of the FEMUR HEAD and FEMUR NECK, often with associated changes in the ACETABULUM. These changes may be secondary to other diseases (e.g. LEGG-PERTHES DISEASE; ARTHRITIS; HIP DISLOCATION, CONGENITAL) or TRAUMA.
Identifier: DOID:9006495
Synonyms: Coxa Magnas; Femoral Head Deformities; Femoral Head Deformity
Parent terms: is a bone disease
